Organism: Bos taurus
Source: Gene Ontology annotations
Aspect: molecular function
Evidence codes: IBA biological aspect of ancestor; IEA electronic annotation; ISS sequence or structural similarity

Genes annotated directly (1):
- ATG3 (autophagy related 3): enables, ISS; IBA; IEA

GO term: Atg8-family conjugating enzyme activity
Isoenergetic transfer of an Atg8 family modifier from one protein to a phosphatidylethanolamine or phosphatidylserine on a membrane, via the reaction X-Atg8 + Y = Y-Atg8 + X.
Identifier: GO:0141046
Synonyms: APG8 conjugating enzyme activity; Atg8-like conjugating activity
Parent terms: is a ubiquitin-like protein conjugating enzyme activity
